Transport of small molecules
Homo sapiens, Harmonizome dataset Reactome Pathways 2024

Link: https://reactome.org/PathwayBrowser/#/R-HSA-382551
Set type: pathway
Association: protein-pathway associations from curated pathways
Measurement: association by literature curation

Genes (721):
SLC6A6, SLC5A10, CASQ1, TTYH3, ABCA9, SLC9C2, TRPC4, EIF2S1, APOC4, PSMA4, GNG4, CAMK2A, TRPM5, SLC8A1, PSMC1, ATP11A, SLC36A4, LRRC8E, ARF1, LCN2, SLC6A2, MCOLN1, ATP6V1G2, SLC22A8, CLCNKB,
SLC26A9, TRPM7, ANO7, VLDLR, ABCG8, SCNN1A, ESYT1, SLC7A10, SLC27A6, AP2A2, GNB1, SLC16A7, ATP2A3, HBB, BEST4, ABCA8, ATP6AP1, CAMK2G, LDLRAP1, LMF1, ANKH, ATP6V1E2, ABCF1, RYR1, TRPM8,
PSMB3, PLTP, SLC2A6, SLC44A5, SLC7A2, CLCA1, GNGT1, SLC44A1, YME1L1, SLCO1B3, SMDT1, ANO1, AP2A1, SLC1A6, WNK2, NIPAL3, SLC22A2, TRPV5, TF, ABCA1, SLC2A12, SLC38A5, SLC9A9, SLC8B1, ATP6V0C,
SGK1, TCIRG1, TRPV6, ABCA10, AZGP1, CLCN6, UBB, FURIN, CLCN4, IREB2, SLC2A3, SLC39A2, PSMD12, SLC6A14, SLC25A29, DMTN, DERL1, LRRC8D, ATP4A, SLC9B1, SLC5A7, RNF5, SLCO2A1, RHCG, SLC17A5,
NIPAL2, ATP6V1G1, TRPM3, NIPAL1, GPIHBP1, SLC5A4, SLC25A5, PSMB7, CP, BMP1, ANO8, ATP13A5, SLC29A1, ABCC9, FXYD4, STOM, PARL, BEST2, SLC4A8, SLC14A2, SLC44A4, RAB11FIP2, APOA1, SLC35B4, SLC30A3,
ATP8B2, NPC2, SLC22A4, TPCN1, ADRM1, ATP6V0E2, SLCO1A2, ATP1B1, RUNX1, ATP2C2, GNG11, SLC50A1, PSMC5, ATP10B, ATP6V1D, PSMA2, FTH1, FXYD6, SLC15A3, PSMD1, AQP1, SLC8A3, SLC2A13, MCUB, HBA1,
ATP11B, SLC32A1, LPL, SLC4A10, CLIC2, SLC5A2, ABCB9, ATP6V0E1, GNG8, CETP, SLC5A11, SLC28A1, SLC22A11, AHCYL2, SAR1B, HMOX1, CSN3, ASIC4, ABCC1, SLC20A2, TPCN2, SLC6A11, SLC9A8, ADD2, SLC25A22,
LCN9, SLC16A8, CPTP, LPA, ABCB8, SLC25A26, PRKAR1A, TRDN, ABCG4, SLC47A1, SLC9A6, GNGT2, SLC6A9, SLC35B3, ABCA7, SLC3A1, RIPK3, SLC9A5, VCP, SLC12A4, MTTP, PSMB1, PSMD8, STEAP3, SLC2A4,
TFR2, SLC30A5, CES3, FXYD1, SLC36A1, SLC27A4, SLC22A5, SLC7A3, ADCY8, TRPC1, SLC24A3, SLC29A4, ADCY9, ABCD3, SLC9A4, SLC40A1, ERLEC1, CUBN, SLC25A18, ALAD, CLCN3, SLC39A7, CTNS, SLC46A1, CA2,
TRPV4, AP2B1, SLC26A11, AQP11, ANO3, SLC12A1, SLC1A2, ATP1A4, SCNN1B, MYLIP, RHAG, SLC2A2, ADCY1, SLC1A4, LCN1, SLC30A1, ASIC2, PCSK5, GNB2, ATP6V0B, ANO10, LIPA, ATP6V0D2, ATP8A1, SLC22A12,
ATP12A, ABCB4, ADCY2, PMPCA, LRRC8A, SLC4A1, SLC17A1, PSMA3, ADCY4, MLKL, ATP9B, PEX3, GLRX3, RIPK1, AQP9, ACO1, RAB11A, GNG12, SLC28A3, ATP10A, SLC22A3, AQP3, ABCA6, SLC26A1, SLC25A10,
ATP6V1C1, HEPH, SLC35D1, SLC30A2, WNK4, MIP, ATP6V1C2, SLC35C1, CUTC, MAIP1, ABCB7, LSR, SLC41A2, SLC39A6, CYBRD1, FXYD3, PSMA6, CALM1, SLC16A1, SLC39A3, EMB, ATP6V1F, PRKACG, PSMC4, MYO5B,
CLCA2, GNG10, CASQ2, ATP6V1B1, PRKAR1B, SLC26A4, SLC6A1, ABCB6, SLC28A2, PSMB2, SLC12A2, ATP6V0A2, KCNJ11, AQP12A, SLC33A1, UBC, PCSK6, ABCC6, RAF1, BSG, UNC79, NR1H2, GNB5, SLC30A8, GLTP,
ATP13A4, ABCC10, SLC25A1, ANO2, TRPC7, EIF2S3, SLC1A5, ADCY3, PLEKHA8, CLCN7, ATP2B4, SLC38A4, ABCG1, PIP, DDI2, CLCA4, PSMA5, FXYD7, SLC18A1, SLC16A10, NALCN, ATP1A1, GNG3, SLC7A5, LIPG,
LRRC8C, SCNN1D, SLCO3A1, SLC24A2, SLC2A7, TRPM2, BEST1, CUL1, ATP8A2, MICU1, SLCO4C1, APOE, CREB3L3, WNK3, AP2M1, SLC7A1, ABCA12, ATP1A3, TRPC4AP, ANGPTL8, ATP2A1, GNAS, SLC44A3, APOC2, TRPV1,
SLC43A1, ATP8B1, SLC7A7, A2M, PSMD7, NEDD8, AVP, MICU2, PRKAR2B, SLC43A2, APOA4, LDLR, SLC2A8, SLC4A3, SLC1A1, SLC17A8, ATP13A1, SEM1, HFE, SLC13A3, SLC35A2, ATP2C1, ABCA2, CFTR, SLC67A1,
ABCA5, SLC6A19, SLC12A7, GNG13, HDLBP, OS9, SRI, RPS27A, SLC29A2, SLC5A8, CAMK2B, CYGB, SLC38A2, FTL, CYB5R1, STOML3, ATP2B2, FTMT, AQP4, ASIC5, TRPV3, PSMC2, DERL3, CSN1S1, AKAP1,
SLC10A6, AFG3L2, ALB, PRKACB, ATP11C, AQP8, PLN, CLCN2, SLC24A4, NCEH1, AQP5, PHB2, SLC13A5, SLC34A2, SLC27A1, PSMA7, CA4, SLC26A2, ADCY5, PEX19, ATP2A2, APOA5, SGK3, SLC35A1, ARL2,
ATP6V1B2, AQP2, SLC7A9, WWP1, FLVCR1, APOA2, PSMA1, PSMD13, ATP13A2, SLC39A8, PSMC3, SLC14A1, CYB5R4, VDAC3, MBTPS2, ATP1B2, TUSC3, SLC45A3, NIPA1, HMOX2, LMF2, SLN, SLC2A11, ESYT2, SLC22A15,
SLC5A6, SLC36A2, SOAT1, SLC9A7, MAGT1, SLC6A15, ADCY6, DERL2, APOF, CLTA, ARL2BP, MCOLN3, SLC8A2, SLC4A2, SLC11A1, ADD3, SLC17A3, GNB3, ATP8B3, SLC9B2, SLC35A3, PSMB5, SLC6A5, SLC15A1, SLC13A4,
PSMB6, FGF21, SKP1, SLC5A3, SLC35B2, SLC6A12, SLC38A3, ATP7A, AP2S1, SLC39A10, SOAT2, ERLIN2, ABCC4, ABCG5, PCSK9, PSMD14, TRPM6, SLC25A4, APOD, SLC30A10, TFRC, P4HB, SLC60A2, STEAP4, CLCN5,
PMPCB, EIF2S2, SLC2A14, CLN3, SLC47A2, PRKAR2A, ASPH, SLC5A1, CAND1, ATP1A2, ABCG2, ABCC5, ABCB5, UBA52, FKBP1B, MICU3, PSMD2, ASIC3, ABCD2, ABCA4, CLCN1, SLC6A7, SLC16A3, SLCO1C1, TRPM1,
SLC1A7, ABCC11, SLC6A3, AQP7, GNG7, MRS2, SLC41A1, SGK2, PRKACA, ABCD1, MCU, TRPV2, ABCB1, SLC34A1, LCN15, SLC7A8, CYB5R2, CAMK2D, AVPR2, ANO9, AQP10, SLC17A6, SLC11A2, TRPA1, ABCC2,
SLC16A2, SLC4A4, APOBR, ABCC3, SPG7, SLC5A5, SLC24A1, GNG5, ATP2B3, SLC24A5, SLC25A6, ATP9A, NIPA2, SLC26A6, NIPAL4, SLC22A6, CLTC, ATP8B4, ANO5, SLC13A2, SLC22A16, PSMD11, PSMD3, SLC5A12, ASIC1,
SCNN1G, SLC12A5, SCARB1, SLCO2B1, CLCNKA, SLC38A1, SLC17A7, APOB, SLC4A9, SLC12A3, ABCB10, RYR3, NPC1, SLC31A1, SLC22A17, OSTM1, SLC2A1, TTYH1, WNK1, ATP6V1E1, SLC9A3, MCOLN2, LIPC, SLC39A1, ADCY7,
SLC7A6, CIDEC, SLC12A6, ABCA3, SLC25A11, BSND, SLC6A20, TRPC5, SLC26A7, SLC6A13, FBXL5, MB, SLCO1B1, ATP6V0A1, RYR2, SLC22A1, TRPM4, ZDHHC8, ERLIN1, TTYH2, VDAC2, LETM1, SLC4A7, SLC5A9, SLC9A1,
SLC34A3, PDZD11, ATP4B, NR1H3, SLC26A3, PSMD6, CA1, ESYT3, ATP6V1G3, MBTPS1, FXYD2, UNC80, ANO6, TSC22D3, VDAC1, ANGPTL4, PSMB4, ATP2B1, SLC9C1, SLC20A1, CYB5R5, ATP6V0A4, SLC22A7, RNF185, SLC39A4,
SLC39A5, GNG2, PSMC6, SLC15A4, SLCO4A1, PHB1, SLC13A1, ATP6V1A, BEST3, SLC39A14, NGB, SLC44A2, ATP10D, TRPC3, SLC7A11, ATP6V1H, MMGT1, SLC1A3, GNB4, LCAT, SLC9A2, SEL1L, STOML2, SLC66A1, APOC1,
SLC3A2, RHBG, ADD1, SLC2A9, AQP6, TRPC6, ANGPTL3, LCN12, SLC6A18, AMN, ATP1B3, SLC2A10, NEDD4L, ATP7B, SLC18A2, LRRC8B, SLC4A5, APOC3, SLC35D2, SLC29A3, ANO4
